cutin biosynthetic process
Arabidopsis thaliana, Gene Ontology annotations

The chemical reactions and pathways resulting in the formation of cutin, a waxy substance, which combined with cellulose forms a substance nearly impervious to water and constituting the cuticle in plants.

Identifier: GO:0010143
Synonyms: cutin anabolism; cutin biosynthesis; cutin formation; cutin synthesis
Parent terms: is a macromolecule biosynthetic process; part of cutin-based cuticle development
Aspect: biological process
Evidence codes: IBA biological aspect of ancestor; IEA electronic annotation; IMP mutant phenotype

Genes annotated directly (17):
- LACS1 (AMP-dependent synthetase and ligase family protein): acts upstream of or within, IMP PMID:19392700 | involved in, IBA
- GPAT6 (glycerol-3-phosphate acyltransferase 6): acts upstream of or within, IMP PMID:19959665 | involved in, IBA; IEA
- RST1 (ARM repeat superfamily protein): acts upstream of or within, IMP PMID:16183838
- AT3G05600 (alpha/beta-Hydrolases superfamily protein): acts upstream of or within, IMP PMID:28497532
- CER3 (Fatty acid hydroxylase superfamily): acts upstream of or within, IMP PMID:12724542; IMP PMID:17624331
- GPAT8 (glycerol-3-phosphate acyltransferase 8): acts upstream of or within, IMP PMID:17991776 | involved in, IBA; IEA
- LACS2 (long-chain acyl-CoA synthetase 2): acts upstream of or within, IMP PMID:14973169; IMP PMID:18952782 | involved in, IBA
- GPAT4 (glycerol-3-phosphate acyltransferase 4): acts upstream of or within, IMP PMID:17991776 | involved in, IBA; IEA
- CER9 (RING/U-box superfamily protein): acts upstream of or within, IMP PMID:22635115
- CYP77A6 (cytochrome P450, family 77, subfamily A, polypeptide 6): acts upstream of or within, IMP PMID:19959665
- LTP2 (lipid transfer protein 2): acts upstream of or within, IMP PMID:28289427
- PEL3 (HXXXD-type acyl-transferase family protein): acts upstream of or within, IMP PMID:19828672
- MYB41 (myb domain protein 41): acts upstream of or within, IMP PMID:17971045
- DCF (HXXXD-type acyl-transferase family protein): acts upstream of or within, IMP PMID:22158675
- ANL2 (Homeobox-leucine zipper family protein / lipid-binding START domain-containing protein): acts upstream of or within, IMP PMID:22623518
- SHN1 (Integrase-type DNA-binding superfamily protein): acts upstream of or within, IMP PMID:17449808
- BDG1 (alpha/beta-Hydrolases superfamily protein): acts upstream of or within, IMP PMID:21610183 | involved in, IBA

Genes annotated directly: involved in, IBA (8):
GPAT5, AT3G11325, GPAT2, AT5G41900, GPAT3, GPAT1, AT4G24140, GPAT7
